Prosthecochloris vibrioformis: curated Gene Ontology annotations
Source: UniProt-GOA
Evidence codes: ISS sequence or structural similarity

plasma membrane (cellular component, GO:0005886)
- pscC (Photosynthetic reaction center cytochrome c-551): located in, ISS
